Module: enriched in myeloid cells and monocytes (M81)
Species: Homo sapiens
Database: Blood transcription modules (Li and others, 2014)

Genes (35):
ACTN1, BCL6, CCR2, CD14, CHI3L1, CLEC5A, CLU, CSF1R, CXCL12, EGF, EHD3, F5, FCER1G, FKBP1B, HHEX, ITGA2B, ITGB3, LIN7A, MARCKS, MMRN1, MYH10, NLRP3, PCSK6, PDGFA, PRAM1,
PROS1, PTGS1, SELP, SLC8A1, SNCA, SPARC, TF, THBS1, TLR4, TLR7
